Organism: Homo sapiens
Source: Human Phenotype Ontology gene annotations

Genes with this phenotype in their diseases (29):
- SCN4A (sodium voltage-gated channel alpha subunit 4): Myotonia permanens (ORPHA:99735, occasional); Acetazolamide-responsive myotonia (ORPHA:99736, occasional); paramyotonia congenita of Von Eulenburg (OMIM:168300, 1/1); 2 more
- POMK (protein O-mannose kinase): Congenital muscular dystrophy with cerebellar involvement (ORPHA:370959, frequent)
- PPARG (peroxisome proliferator activated receptor gamma): PPARG-related familial partial lipodystrophy (ORPHA:79083, frequent)
- MSTN (myostatin): myostatin-related muscle hypertrophy (OMIM:614160, 1/1)
- FKRP (fukutin related protein): Congenital muscular dystrophy with cerebellar involvement (ORPHA:370959, frequent); Congenital muscular dystrophy with intellectual disability (ORPHA:370968, occasional)
- FHL1 (four and a half LIM domains 1): Uruguay faciocardiomusculoskeletal syndrome (OMIM:300280, 3/3); X-linked myopathy with postural muscle atrophy (OMIM:300696, 9/9)
- STT3A (STT3 oligosaccharyltransferase complex catalytic subunit A): congenital disorder of glycosylation, type Iw, autosomal dominant (OMIM:619714, 4/15)
- PLIN1 (perilipin 1): PLIN1-related familial partial lipodystrophy (OMIM:613877, 2/3)
- SMAD4 (SMAD family member 4): Myhre syndrome (OMIM:139210, 8/8); Myhre syndrome (ORPHA:2588, very frequent)
- LIPE (lipase E, hormone sensitive type): LIPE-related familial partial lipodystrophy (ORPHA:435660, very frequent)
- CAVIN1 (caveolae associated protein 1): congenital generalized lipodystrophy type 4 (OMIM:613327, 3/4)
- HSPG2 (heparan sulfate proteoglycan 2): Schwartz-Jampel syndrome type 1 (OMIM:255800, 2/3); Schwartz-Jampel syndrome (ORPHA:800, frequent)
- ARCN1 (archain 1 coat protein complex I subunit delta): short stature, rhizomelic, with microcephaly, micrognathia, and developmental delay (OMIM:617164, 1/4)
- POMT1 (protein O-mannosyltransferase 1): Congenital muscular dystrophy with cerebellar involvement (ORPHA:370959, frequent); Congenital muscular dystrophy with intellectual disability (ORPHA:370968, occasional)
- JAG2 (jagged canonical Notch ligand 2): muscular dystrophy, limb-girdle, autosomal recessive 27 (OMIM:619566, 6/23)
- CIDEC (cell death inducing DFFA like effector c): CIDEC-related familial partial lipodystrophy (ORPHA:435651, very frequent)
- GMPPB (GDP-mannose pyrophosphorylase B): Congenital muscular dystrophy with cerebellar involvement (ORPHA:370959, frequent); Congenital muscular dystrophy with intellectual disability (ORPHA:370968, occasional)
- POMGNT1 (protein O-linked mannose N-acetylglucosaminyltransferase 1 (beta 1,2-)): Congenital muscular dystrophy with cerebellar involvement (ORPHA:370959, frequent); autosomal recessive limb-girdle muscular dystrophy type 2O (OMIM:613157)
- PRPS1 (phosphoribosyl pyrophosphate synthetase 1): X-linked Charcot-Marie-Tooth disease type 5 (ORPHA:99014, very frequent)
- LARGE1 (LARGE xylosyl- and glucuronyltransferase 1): muscular dystrophy-dystroglycanopathy type B6 (OMIM:608840, 1/1); Congenital muscular dystrophy with intellectual disability (ORPHA:370968, occasional)
- SHOX (SHOX homeobox): Leri-Weill dyschondrosteosis (OMIM:127300); SHOX-related short stature (ORPHA:314795, very frequent)
- POLR3A (RNA polymerase III subunit A): Wiedemann-Rautenstrauch syndrome (ORPHA:3455, frequent)
- LMNA (lamin A/C): Autosomal semi-dominant severe lipodystrophic laminopathy (ORPHA:280365, very frequent); familial partial lipodystrophy, Dunnigan type (OMIM:151660, 5/5); Familial partial lipodystrophy, Dunnigan type (ORPHA:2348, very frequent)
- FKTN (fukutin): autosomal recessive limb-girdle muscular dystrophy type 2M (OMIM:611588)
- MPZ (myelin protein zero): Charcot-Marie-Tooth disease type 1B (ORPHA:101082, frequent)
- POMT2 (protein O-mannosyltransferase 2): Congenital muscular dystrophy with cerebellar involvement (ORPHA:370959, frequent); Congenital muscular dystrophy with intellectual disability (ORPHA:370968, occasional); muscular dystrophy-dystroglycanopathy (congenital with brain and eye anomalies), type A2 (OMIM:613150); 2 more
- PLAAT3 (phospholipase A and acyltransferase 3): lipodystrophy, familial partial, type 9 (OMIM:620683, 7/7)
- CAV3 (caveolin 3): rippling muscle disease 2 (OMIM:606072)
- CLCN1 (chloride voltage-gated channel 1): myotonia congenita, autosomal recessive (OMIM:255700, 17/29); Thomsen and Becker disease (ORPHA:614, frequent); myotonia congenita, autosomal dominant (OMIM:160800, 7/9)

Genes in whose patients this phenotype was looked for and not seen (3):
- ATP2A1 (ATPase sarcoplasmic/endoplasmic reticulum Ca2+ transporting 1): Brody myopathy (OMIM:601003, 0/5)
- DNM2 : autosomal dominant centronuclear myopathy (OMIM:160150, 0/1)
- MTMR14 : autosomal dominant centronuclear myopathy (OMIM:160150, 0/1)

Further genes annotated to more specific terms (194):
NKX2-5, GeneID:105259599, GTPBP2, TSHR, DPM3, CACHD1, LHX4, PROP1, SGCD, HRAS, RYR1, FOXG1, DAG1, KCNMA1, BIN1, GPC3, ATRX, INPP5E, ANO5, RTL1, SLC5A5, SLC26A4, LAMA2, CDCA7, VAPB,
TRAF3IP2, BUD23, TMEM270, RNF125, GAA, IDUA, FRG1, HNRNPK, POPDC3, PTEN, UNC45B, METTL27, KCNH5, BAZ1B, AGA, DHX16, SMPD1, DVL1, PEX1, SMARCB1, LTBP4, IGF2, KCNJ11, PRKAG2, DUOXA2,
HYMAI, ALG8, LHX3, CHCHD10, ABCC8, PIK3CA, TG, KCNN3, UHRF1, VPS37D, DNM2, SNIP1, PIGS, CLIP2, POGZ, DYSF, HS2ST1, PIGW, IL6ST, ARID1A, NEK9, KDM2B, INSR, PMP22, MT-TE,
FOXE1, LIMK1, ZFP57, DMD, ZFX, ATP6V1B2, SAA1, IDS, FAM20A, AFF4, HMGCR, IFT140, TRMU, NKX2-1, CIZ1, SPG11, TSHB, LRRC7, TTN, POMGNT2, MYH7, GUSB, MAP3K20, DNMT3B, LIMS2,
UBE3A, AMPD2, FDX2, CNBP, RASA1, CPSF3, NCF1, MEG3, SMARCA4, DLK1, GTF2IRD2, POP1, KCNH1, ALG3, HESX1, HEXB, SGCB, SNX14, SMN1, TRA2B, MTMR14, VPS33A, ALG6, PSMB8, CUL4B,
ZEB2, DUOX2, GPR101, GNPTAB, PLEC, ARHGAP19, GNE, EHMT1, DNAJC30, RFC2, GTF2IRD1, ROR2, HELLS, KCNQ1OT1, WNT5A, EIF4H, STX1A, POU1F1, TRIM63, AIP, CAPN3, MICU1, RMRP, CCDC47, MYF6,
MFN2, HSPB8, ACTB, SRY, TBCK, PQBP1, KCNQ1, GTPBP1, CDKN1C, TPO, CRPPA, SGCA, MED13L, PLAGL1, MAN2B1, FUCA1, THRA, GPC4, ATP2A2, ERLIN2, ELN, SETBP1, RNU2-2, GTF2I, MAN2C1,
FKBP6, FIBP, SGCG, SLC25A1, TBL2, FEM1B, PIK3C2A, AR, KCNA1, ARSB, IPO8, ZBTB24, MBD5, GNS, GLB1, IYD, TCAP, RNU4-2, PAX8

Phenotype: Skeletal muscle hypertrophy
Abnormal increase in muscle size and mass not due to training.
Identifier: HP:0003712
Synonyms: Hypertrophic muscles; Increased skeletal muscle cells; Muscle hypertrophy; Muscular hypertrophy
Parent terms: is a Abnormality of muscle size
Child terms with annotated genes: Macroglossia (156); Generalized muscle hypertrophy (3); Muscle hypertrophy of the lower extremities (58); Facial muscle hypertrophy (1); Neck muscle hypertrophy (1); Upper limb muscle hypertrophy (2)
